oxidoreductase activity, acting on the aldehyde or oxo group of donors, disulfide as acceptor
Homo sapiens, Harmonizome dataset GO Molecular Function Annotations

Catalysis of an oxidation-reduction (redox) reaction in which an aldehyde or ketone (oxo) group acts as a hydrogen or electron donor and reduces a disulfide. (Gene Ontology, GO_0016624)

Link: http://amigo.geneontology.org/amigo/term/GO:0016624
Set type: molecular function
Association: gene-molecular function associations from curated gene annotations
Measurement: association by literature curation

Genes (8):
OGDHL, PDHB, BCKDHB, OGDH, PDHA2, DHTKD1, BCKDHA, PDHA1
